# Exoneme

Organism: Homo sapiens
Source: Harmonizome dataset COMPARTMENTS Text-mining Protein Localization Evidence Scores 2025
Set type: cellular component
Association: protein-cellular component associations from automated text-mining of biomedical literature
Measurement: association by text-mining

A dense granule-like organelle of the apical complex of merozoites, released into the parasitophorous vacuole, mediating protease-dependent rupture and parasite exit from the infected erythrocyte. (Gene Ontology, GO_0044311)

Genes (200):
SUB1, PCSK6, ATAD1, SHLD1, PRKG1, DPP3, MST1R, RTN4IP1, MXRA8, ZNF395, DHFR, CSE1L, CAPN1, ROM1, AKAP4, MCMBP, TMEM115, SPATA7, PRSS58, NEMF, DOC2A, BSG, SEL1L2, EPB41, DHFR2,
VPS45, CD99, ERV3-1, ERVFRD-1, CTRB2, CTRB1, GYPE, CTSC, HSPA4, PMCH, ERVW-1, GOLGA4, DNPEP, SORT1, RPGRIP1, ADD1, RCN1, PEG3, KDELR2, URM1, PKIG, FXYD1, SP3, ADD3, RCAN2,
ADD2, SMIM1, RAP2A, NEK1, RHOBTB2, FBF1, CORO7-PAM16, PLP1, ICAM4, CTRL, RAPGEF4, POLDIP3, XPO1, KDELR1, RAPGEF3, STX12, CALML4, CALML6, CALML3, CALML5, CRX, CALM3, PI4KB, SCFD1, RPGR,
ALDH7A1, SRPK2, TTC21A, OXSM, MYH14, CEP76, REXO4, CALU, TBL1X, RAB5A, MAP3K21, GYPC, STX6, CEP19, GLMN, TRPC6, CAMK2G, DMTN, STX16, DNAH8, ADCY10, PARL, CTSE, STX10, ANK1,
HSP90AA1, CAMK4, RAB5C, CTU1, PABPC1L2A, CTSL, DOK5, SEMA7A, PYDC1, SLC9C1, FRRS1L, MYL1, PABPC4L, DHODH, CETN1, JPT1, PLEKHG4, FRG1, ADAMTS16, SCAI, PGA4, YME1L1, CEP164, OFD1, PGA3,
PDE9A, PABPC5, GNAQ, PKN3, TTC7A, LAP3, CCP110, PLEKHA1, PRKCA, TYMS, VPS11, INPP5K, PIP5K1B, KEL, TAMALIN, PITPNA, ENTPD5, BACE1, RHAG, ANK2, ANK3, CEP350, TMPRSS13, GPA33, DOC2B,
STX5, IRAG1, SNRPA, VPS35, SERPINA4, TMEM216, RAB11A, PABPC1L, PABPC3, SEC61A1, L1CAM, MREG, MAP3K10, METAP1, CETN2, MCM5, FER, KCNH2, KIF24, OSBPL2, TRAPPC3, AP3D1, EMP2, PMPCA, VPS29,
ST8SIA2, LHCGR, PRKACG, PLEK2, PRKACB, MIPEP, PPP1R7, UBP1, PLEK, PLEKHM2, CEP250, VPS26A, NKTR, SEC11C, ATP8A1, LRRC7, LMOD1, INPP4A, MYLK2, RHOD, ICA1, TGFBRAP1, LSM14A, TPP2, VPS53

Link: http://amigo.geneontology.org/amigo/term/GO:0044311
